Transcription factor: NKX2-5 (NK2 homeobox 5)
Species: Homo sapiens
Database: ChEA3 tissue library, cervix
Content: genes co-expressed with the factor in samples of this tissue

Co-expressed genes (300):
RP11-261B23.1 HMOX1 OTOL1 HMGB3P18 KAAG1 AC133551.1 AC243734.1 BEND4 LIN28B TMEM179 CAMKV TP53TG3F NALF2 GRID2 AC092013.1 RNASEH1P1 RP11-510P12.1 NF1P8 DASS-161H22.6 CBLN1 NLRP4 OR8A1 CA8 KLHDC8A DCDC2
ENTREP2 NF1P10 PALM3 SOX2 TMEM88 MAGEA4 RAB39B USP44 LRRC3B MKNK2P1 SRXN1 KISS1R HOXD1 RP11-191H23.1 SEMA3D RP11-763B22.7 GATA4 RGS4 HMX1 HSPA1B RP11-129H15.1 MED15P8 TOX SOX8 RP5-961K14.1
CCT7P2 RP5-1033K19.2 KIF1A TP53TG3C CLUHP4 MMRN1 GS1-600G8.4 AC104073.1 GABRD KIF5A NKAIN1P1 SLC8A2 RP11-15H7.2 RP11-364B14.3 RP11-404K5.1 RP11-47A17.2 SYT3 CH17-13I23.1 ACTG1P22 TBC1D3P1 IGHV2OR16-5 NR5A2 SCG2 DUX4L19 CACNA2D2
LRRC53 MRPS36P5 TMEM183AP1 NPPC SPMIP2 KIF5C RP11-536C10.17 RP11-165D20.1 DEFB134 DRD5P2 ZNF280A ATXN3L GLDC CES5AP1 TP53TG3B CDRT15P10 HBQ1 XXBAC-BPG32J3.22 ZNF705CP TUBB4A MLLT10P2 TP53TG3GP PRRT4 ZNF705D CUX2
PPM1E KCNH2 RP11-81H14.4 LDHBP3 HCRTR2 CARD18 ELOCP18 SPRY1 PRR36 GPC4 TINAG CYP1D1P PAX2 GPC3 DNAJB1 SNCB OLIG2 GAP43 RP11-436H11.1 PPP1R1A CLUHP5 SUMO1P1 ADGRG6 TRIM48 SYN1
RP11-432M8.17 MAGEA10 ZSCAN1 PIANP MEIOB TUBB2B ISYNA1 C2orf69P1 RP11-178C3.8 CCDC63 RPE65 NF1P7 CACNG7 CYP26A1 GNAQP1 SCAMP5 FAM90A7 COL26A1 UBC ZNF705G SP3P C2orf72 MAGEC1 PDZD4 ERBB4
MAGEA5P PAX3 PHLPP1 KCNQ2 MAB21L2 ANKRD1 HTR6 TGIF2LX NMS CTNNA3 IGLON5 HES6 RP11-655G22.2 MAGEA2 CH507-236L23.2 CH507-338C24.2 CTD-2319I12.9 CT476828.21 CT476828.5 EFNB3 GJA3 GNAT3 MYOZ2 TRIML1 DSCR4
LINGO1 CIB2 RNASEH1P2 MAP3K14 DPP3P2 NEBL PANX3 ERHP2 SEMA3E PARP1P2 RP11-746M1.2 PCSK1N CDH18 CNN2 CFAP77 REEP2 CRMP1 CLIC4P3 NKAIN1 UQCRFS1P3 TATDN2P3 RP11-673C5.1 PM20D1 CEND1 RP1-186E20.1
NAT14 NR2E1 DUX4L9 SLC32A1 AC009477.7 APBB2 GAGE12C GAGE12D DRD5 ARL4A SP9 HSPA1A CCDC106 FAM43B MAP7D2 DDX11L16 VAX1 NPAS1 OTX2 GTSF1 CCDC92B NID1 ZNF849P ACTL6B DIRAS1
FECH PHF21B FBLL1 CNGA4 PDE4DIPP1 TMEM59L AC136612.1 PNMA8A POM121L2 OLFM3 MYOD1 RAPGEF2 ID3 SLC30A1 CITED1 SOCS5P5 RP11-262H14.5 RP11-536C10.20 SAE1 UGT3A2 HHIP SCGB3A2 AC079987.2 RNF128 DLGAP3
SOSTDC1 PNMA2 PALD1 CYP4F27P ATP5PBP7 MGAT3 ZFP69B KCNC3 CHRNA4 GP1BB UGT2B27P RARRES2P6 SLC25A5P7 KLF14 RP11-554D14.4 PHF13 ADAM2 MLIP LY6H HERC2P11 LY6G6F HOXC8 GPR3 RP11-257I8.1 GBX2
RAB6B BTG4 OR2H5P FGFR3P5 UCHL1 ADGRB1 AF146191.6 DPYSL5 HSPA8 CT476828.20 INA PTGER4P2 EMID1 ZFP64 OLFM2 FAM169A ATP1A3 GAGE10 KLF2P1 CH507-9B2.5 TIMCCP1 CCDC140 GAGE13 MAGEA9B PARD6A
